# brain development (GO:0007420)

Organism: Drosophila melanogaster
Source: FlyEnrichr library GO Biological Process 2018
Set type: genes annotated to a Gene Ontology biological process

Genes (43):
- eas (easily shocked)
- cib (ciboulot)
- ey (eyeless)
- wor (worniu)
- bwa (brain washing)
- tgo (tango)
- vvl (ventral veins lacking)
- Apc (APC-like)
- asp (abnormal spindle)
- toy (twin of eyeless)
- Dr (Drop)
- hth (homothorax)
- unpg (unplugged)
- Prosap (prosap)
- Invadolysin (invadolysin)
- Apc2 (Adenomatous polyposis coli 2)
- bsh (brain-specific homeobox)
- shg (shotgun)
- rho (rhomboid)
- disco (disconnected)
- vnd (ventral nervous system defective)
- fdl (fused lobes)
- ind (intermediate neuroblasts defective)
- brat (brain tumor)
- oc (ocelliless)
- Lis-1 (Lissencephaly-1)
- ash2 (absent, small, or homeotic discs 2)
- D (Dichaete)
- Nipped-B (Nipped-B)
- ato (atonal)
- sim (single-minded)
- Egfr (Epidermal growth factor receptor)
- noc (no ocelli)
- vn (vein)
- pros (prospero)
- Dmtn (Dementin)
- chic (chickadee)
- ems (empty spiracles)
- Mgat1 (Mannosyl (alpha-1,3-)-glycoprotein beta-1,2-N-acetylglucosaminyltransferase)
- lab (labial)
- bchs (blue cheese)
- Fmr1 (Fragile X messenger ribonucleoprotein 1)
- exd (extradenticle)
